Phenotype: decreased cell population proliferation in embryo
Species: Xenopus laevis
Database: Xenbase phenotype annotations
Description: A decreased occurrence of cell population proliferation in embryo.
Identifier: XPO:0138262

Genes whose perturbation gives this phenotype (2):
- xbp1.S (X-box binding protein 1 S homeolog): morpholino injection PMID:33098302
- xbp1.L (X-box binding protein 1 L homeolog): morpholino injection PMID:33098302
